# (S)-2-hydroxyglutarate dehydrogenase (quinone) activity

Organism: Drosophila melanogaster
Source: Gene Ontology annotations
Aspect: molecular function
Evidence codes: IDA direct assay

Catalysis of the reaction: (S)-2-hydroxyglutarate + a quinone = 2-oxoglutarate + a quinol.

Genes annotated directly (1):
- L2HGDH (L-2-hydroxyglutarate dehydrogenase): enables, IDA PMID:42203459

Identifier: GO:0140696
Synonyms: L-2-hydroxyglutarate dehydrogenase activity
Parent terms: is a oxidoreductase activity, acting on the CH-OH group of donors, quinone or similar compound as acceptor; is a (S)-2-hydroxyglutarate dehydrogenase activity
